Organism: Homo sapiens
Source: ChEA3 tissue library, innate immunity
Content: genes co-expressed with the factor in samples of this tissue

Co-expressed genes (300):
SAG, DEPDC4, PGM5P2, GPLD1, NPFFR1, GCNT3, SPINK9, CRPPA, ZBTB8B, CIBAR1P2, AC073065.3, RP11-229P13.2, GEMIN6, CHST6, MAB21L3, DCD, Z97634.3, EXPH5, SLC24A2, SCRG1, PCDHB1, FAM221A, FAM107A, RBM22P2, FBXL18,
PPIAL4G, NEK5, MCF2L2, GSDMB, SIX3, RPS6KA5, CYP3A5, CA5A, SLC13A5, HNRNPA1P54, AC006509.7, RIC8B, NAALADL2, GSTO2, ZNF280B, CPEB1, PLA2R1, CDH19, ZC3H8, PGBD4, SCYL3, ZNF829, GGT6, NMD3, SPATA17,
CEP41, ZNF546, SRGAP1, SKINT1L, SPP2, NEUROD1, CHST12, RP11-111M22.2, CTD-2062F14.2, PLAG1, RP11-93O17.2, MGAT4C, CFAP74, ZBTB25, PKD1L2, RP11-324H7.1, ZNF527, KCNJ6, AC004386.4, RP11-350O14.18, MYO15A, KLK2, RP5-994D16.11, EYA1, MS4A2,
RHD, GJD2, RIMS2, COL8A1, H2BC26, DPP6, AARD, TCF23, RP11-38O23.4, SHOX, ARHGEF26, SLC9A4, ANKS1B, GYG2P1, GDPGP1, OR9Q1, ASB3, REXO1L1P, AC109486.1, RP11-24B13.2, GOLGA6L2, MYLK3, TOGARAM2, ARID5B, PRRT2,
HEPACAM, RPS3AP46, AC156455.2, ETFBKMT, EEF1A1P31, ZBTB8A, RNF152, RASEF, ERBB3, MRPS23, ALG14, SLC35A3, CMB9-22P13.1, GOLGA6L22, CLDN11, RP11-354K4.1, RP11-307A17.2, CDC27P1, AFG2A, NOS1, NANOG, WDR93, ATAD3C, TMPRSS4, HLA-V,
AC008132.13, ZNF26, HERC2P8, LRRC74BNL, GUSBP3, RAD54L2, SHISA2, OSBPL6, HERC2P5, METTL21A, CCBE1, TBC1D8B, PLPP2, LIPH, WDR43, BTBD9, RP11-628J14.1, FGF8, KLRD1, SPIRE2, SLC3A1, KB-1980E6.2, CYP4F8, RP5-928E24.4, FANCD2,
SHROOM4, ZNF891, ZNF462, RP11-578F21.4, AC009060.1, MECOM, RNFT2, CNDP1, UBXN6, ZNF688, CFAP69, MROH7, SLC4A1, HOXB13, LETM1, SLC4A5, AL023875.1, WDR31, TMTC3, PCDHA5, AC008914.1, CCNI2, ANK3, PDE10A, ZNF442,
CDIN1, PLD5, SCN2B, SHH, AC008565.1, ANKRD30B, MARVELD3, RP11-484L7.1, RP11-358L22.2, TRIML2, CLDN4, FAM228B, MARCKSL1P2, INPP5F, TRIM72, FRK, H4C15, SLC15A1, POTEC, RP11-749H20.3, PRSS27, MGA, COL28A1, ADIPOQ, GRAMD4P3,
RNF215, ZNF397, MARVELD2, ANKS4B, PDZD7, GABBR2, DIP2C-AS1, ADAMTSL3, TRIM73, METTL8, SULT1B1, MC2R, SYT14, ANXA8L1, MANSC1, SLC35G5, MIA2, ZNF268, ADAM32, ZNF665, FUT1, EFCAB11, TMEM144, KAT7, ZNF285,
CTD-2521M24.4, RP11-814E24.1, IRAK1BP1, NAP1L6P, COG8, PTPN14, ZNHIT1, SCLY, CCDC122, ZDHHC15, TMEM212, RP11-503N18.5, COMP, CFAP221, CNKSR3, MMS22L, ZNF426, CNOT7, KIR3DX1, TTLL5, NAV3, ONECUT3, TRMT9B, FBXO15, DNAH2,
PKP2, CLEC3A, IGSF9, OLA1P2, ELAPOR1, OPRD1, KCNH5, SLX4IP, RIT1, KSR2, KCNE4, ZNF383, CFAP97D1, KIF6, PPM1K, PRKAR2A, RP1-321E8.5, CFAP92, RP11-629F19.1, CRX, SACK1F, SRRM4, HYKK, MINAR2, TFAP4,
EFCAB12, PDE4C, C6orf132, SPATA6L, UBE2D4, PDZD8, C2orf81, GTF2IP7, RP11-290O12.1, ZNF70, CYP46A1, MIX23, U2AF1L4, SENP5, LMOD3, C4orf36, BMPR1B, WFDC1, SLC26A4, TSPAN10, CFAP54, RP11-451G4.2, HTN1, DNAL1, PIGR

Transcription factor: ZNF835 (zinc finger protein 835)
